Pyrimidine Ribonucleotide Catabolic Process (GO:0009222)
Homo sapiens, Enrichr library GO Biological Process 2026

Set type: genes annotated to a Gene Ontology biological process
Resource: http://www.geneontology.org/

Genes (9):
- CDA (cytidine deaminase)
- UPP2 (uridine phosphorylase 2)
- NT5M (5',3'-nucleotidase, mitochondrial)
- NT5C (5', 3'-nucleotidase, cytosolic)
- ENTPD7 (ectonucleoside triphosphate diphosphohydrolase 7)
- ENTPD5 (ectonucleoside triphosphate diphosphohydrolase 5)
- ENTPD4 (ectonucleoside triphosphate diphosphohydrolase 4)
- NT5C3A (5'-nucleotidase, cytosolic IIIA)
- DPYD (dihydropyrimidine dehydrogenase)
